regulation of CD40 signaling pathway
Bos taurus, Gene Ontology annotations

Any process that modulates the frequency, rate or extent of signaling via the CD40 signaling pathway.

Identifier: GO:2000348
Synonyms: regulation of CD40 signalling pathway
Parent terms: is a regulation of signal transduction
Regulates: regulates CD40 signaling pathway
Child terms with annotated genes: negative regulation of CD40 signaling pathway (1)
Aspect: biological process
Evidence codes: ISS sequence or structural similarity

Genes annotated directly (1):
- SHARPIN (SHANK associated RH domain interactor): involved in, ISS

Further genes annotated to more specific terms (1):
- TNFAIP3 (TNF alpha induced protein 3)
